Term: Potocki-Lupski syndrome
Species: Homo sapiens
Database: DISEASES (Jensen lab), knowledge channel; confidence from 1 to 5
Description: A chromosomal duplication syndrome characterized by hypotonia, failure to thrive, mental retardation, pervasive developmental disorders and congenital anomalies that has material basis in contiguous gene syndrome caused by duplication of chromosome 17p11.2.
Identifier: DOID:0060853
Synonyms: 17p11.2 microduplication syndrome; chromosome 17p11.2 duplication syndrome; chromosome 17, trisomy 17p11 2; duplication 17p11.2 syndrome; duplication 17p11 2; Potocki-Lupski syndrome (dup(17)(p11.2p11.2))
Parent terms: is a Trisomy; is a Multiple Abnormalities

Genes annotated directly (1):
- RAI1 (retinoic acid induced 1): confidence 5, MedlinePlus
